Carbohydrate digestion and absorption
Rattus norvegicus, miEAA, KEGG mature

microRNAs (2):
rno-miR-30c-1-3p rno-miR-384-5p
